Disease: autosomal recessive nonsyndromic hearing loss 104
Species: Homo sapiens
Database: GenCC gene-disease validity submissions
Identifier: MONDO:0014675

Genes (1):
- RIPOR2 (RHO family interacting cell polarization regulator 2): limited (autosomal recessive, Ambry Genetics); limited (autosomal recessive, Labcorp Genetics (formerly Invitae)) PMID:188020 PMID:250984; moderate (autosomal recessive, PanelApp Australia) PMID:24958875 PMID:32631815
